Organism: Homo sapiens
Source: Harmonizome dataset TargetScan Predicted Conserved microRNA Targets
Set type: microRNA
Association: target gene-microRNA associations predicted using conserved miRNA seed sequences
Measurement: association by computational motif search

Genes (182):
SHOX2, FAF2, TCF7, NKAIN2, MFHAS1, MAX, HNRNPDL, NOVA1, GDI1, RBM15B, SLC30A10, PHF23, SUB1, SMAP1, ARPP19, EIF1, TSC22D2, XBP1, MKRN2, FREM1, KHDRBS3, TASOR, SESN3, BACH2, FHIP2A,
DLD, PNRC2, MRGBP, WASF1, KEAP1, PAFAH1B2, PLCXD3, NCAM1, VEZF1, CREBBP, MSL1, DZIP1, TTC39C, RBMX, RAI1, ELL, NOL4, RAD21, LONP2, RCHY1, SOX6, RNF4, WDFY3, VPS13C, GABRB2,
SLC12A5, CLSTN1, TCF4, ITGB8, PHLPP2, KIAA0408, VCPIP1, PRR14L, TPR, RYBP, SPRY2, LIFR, EPHA5, ZNRF1, SENP2, PALM2AKAP2, FNDC3B, SNX27, ZFAND5, PPP1R9A, EEIG1, YWHAG, KCNAB1, MPDZ, FBXO32,
MIDEAS, CHD9, KDM5B, CSMD1, UNKL, STAT3, SORCS1, GDF11, MBD5, UBE2K, HOOK3, SREK1IP1, TM4SF1, RSBN1L, CALN1, TMEM165, SNRK, PTPRS, JMJD1C, FOXN2, KRAS, CLTC, MAP2K4, PPARD, L1CAM,
PRPF40A, FBXO48, AEBP2, SASH1, MAFG, CHD7, FUBP1, ELAVL1, KLF12, PRKAA1, RAD23B, DCAF15, BEND4, KIF21B, HNRNPU, TSC22D1, LDHA, SP3, RBM5, AZIN1, EPC2, ARHGAP26, CNTLN, MIA3, RAB7A,
DTNA, TAB2, PRTG, CNTD1, SMIM43, SORT1, CKAP5, PTCH1, TSHZ3, DDX3Y, GSC, ZFHX4, RBBP4, DDX3X, PUM1, NFIA, SMAD9, ADAMTS19, CACNA2D2, ZEB1, ANKRD52, ZEB2, PCDH19, PBX3, CRTAP,
USP9X, PHF21A, RUNX1T1, TSC22D3, ZMIZ2, ZBED4, SREBF1, HELZ, ISLR2, TAOK1, TRPM7, RAB11A, ZC3H12C, MTCL3, PANK1, CCNT2, IKZF2, EEF2K, DLG2, NR3C1, PUM2, LIN54, MAP3K2, TANC2, CANX,
GSK3B, LCOR, NCBP3, ST8SIA4, HNRNPA3, DLGAP2, RNF41

Gene set: hsa-miR-4704-5p
Link: http://www.targetscan.org/cgi-bin/targetscan/vert_70/targetscan.cgi?mirg=hsa-miR-4704-5p
